preaxial polydactyly II
Rattus norvegicus, Rat Genome Database disease ontology annotations

A polydactyly characterized by the presence of 3 phalanges within the thumb that has material basis in heterozygous mutation in the ZRS, a regulatory element of SHH, on chromosome 7q36.

Identifier: DOID:0060986
Synonyms: polydactyly of a triphalangeal thumb; POLYDACTYLY OF TRIPHALANGEAL THUMB; PPD2; TPT; TPT-PS syndrome; triphalangeal thumb with polydactyly
Parent terms: is a autosomal dominant disease; is a Congenital Foot Deformities; is a Preaxial Polydactyly
Child terms with annotated genes: Patterson Stevenson Syndrome (2)
Evidence codes: ISO sequence orthology

Genes annotated directly (2):
- Lmbr1 (limb development membrane protein 1): ISO from OMIM; ISO from ClinVar PMID:10937618
- Shh (sonic hedgehog signaling molecule): ISO PMID:18463159; ISO PMID:20569257
